Abnormality of brain morphology
Homo sapiens, DisGeNET, all sources

UMLS: C4021085
Class: Anatomical Abnormality

Score 0.3 or more (1):
RAC3

Score 0.1 to 0.3 (103):
ALDH3A2, ANK3, ASTN1, ALDH7A1, CACNA1A, CDC42, CDH4, DARS1, DHCR7, EPB41L1, FOXG1, GALC, GLDC, GTF3C1, HADH, IGFBP4, ITGA7, NOTCH3, OPA1, PMM2, PPT1, PSAP, RARS1, ROS1, STIL,
SLC18A2, SMARCA1, SOX3, SOX5, SPTAN1, SVIL, TTC1, VARS1, VLDLR, CDK2AP1, USP11, PLA2G6, OFD1, CDK10, CACNA1H, INA, TTI1, ULK2, ZEB2, HELZ, POMT1, AP4B1, CPLX1, PTPRT, ZNF423,
IQSEC2, KANK1, PLCB1, RPGRIP1L, SYNE1, GRIP1, PIGN, SNAPIN, MTO1, SLITRK5, FBXL4, SACS, PYCR2, POMT2, UBQLN1, CDON, LARP7, MAGEL2, MXRA8, BCOR, CLN6, CHD7, OGDHL, NGLY1, RARS2,
SNX14, DSCAML1, TBC1D24, ARHGAP21, DHX37, PRUNE1, TUT1, PLEKHG2, TMEM237, CPLANE1, MCPH1, PALB2, AGBL2, CEP290, SPG11, KLHL15, ASXL3, FAM222A, FAM222A-AS1, MTRFR, PGAP3, PWWP2A, BBS5, PTCHD1, VPS13B,
ASPM, AP4B1-AS1, MIR302CHG
